Organism: Schizosaccharomyces pombe
Source: PomBase single-locus phenotype annotations

Genes whose perturbation gives this phenotype (15):
- brc1 (BRCT domain protein Brc1): brc1delta (deletion, microscopy) PMID:25965521
- cdc20 (DNA polymerase epsilon catalytic subunit Cdc20): cdc20-P287R (amino_acid_mutation, Not assayed or wild type, Epitope-tagged protein immunolocalization experiment data) PMID:34228709
- cds1 (replication checkpoint kinase cds1): cds1delta (deletion, microscopy) PMID:28806726
- cnd2 (condensin complex non-SMC subunit Cnd2): cnd2-1 (amino_acid_mutation, Not assayed or wild type, microscopy) PMID:22645654
- csn1 (COP9/signalosome complex subunit Csn1): csn1delta (deletion, microscopy) PMID:25795664
- cut14 (condensin complex SMC subunit Smc2): cut14-Y1 (amino_acid_mutation, Not assayed or wild type, microscopy) PMID:22645654
- dcd1 (deoxycytidylate deaminase): dcd1delta (deletion, microscopy) PMID:22927644
- exo1 (exonuclease I Exo1): exo1delta (deletion, microscopy) PMID:32341083
- mcm4 (MCM DNA helicase complex subunit Mcm4): cdc21-M68 (unknown, Not assayed or wild type, microscopy) PMID:32341083
- mst1 (histone acetyltransferase, KAT5 family Mst1): mst1-L344S (amino_acid_mutation, Not assayed or wild type, microscopy) PMID:33723569
- pku70 (Ku domain protein Pku70): pku70delta (deletion, microscopy) PMID:33723569
- pku80 (Ku domain protein Pku80): pku80delta (deletion, microscopy) PMID:25965521
- pmt3 (small ubiquitin-like modifier pmt3): pmt3-KallR (amino_acid_mutation, Not assayed or wild type, microscopy) PMID:41330900; pmt3delta (deletion, microscopy) PMID:41330900
- rqh1 (RecQ type DNA helicase Rqh1): rqh1delta (deletion, microscopy) PMID:25965521
- ssb3 (DNA replication factor A subunit Ssb3): ssb3delta (deletion, Epitope-tagged protein immunolocalization experiment data) PMID:20885790

Phenotype: increased number of Ssb1 foci
A cell phenotype observed in the vegetative growth phase of the life cycle in which the number of sites at which the protein Ssb1 accumulates is greater than normal.
Identifier: FYPO:0002573
Synonyms: increased number of Rad11 foci; increased number of RPA foci; increased number of Rpa1 foci; increased number of Ssb1 foci during vegetative growth
Parent terms: is a abnormal cellular physical quality phenotype during vegetative growth
